NK T cell lineage commitment
Rattus norvegicus, Gene Ontology annotations

The process in which a pro-T cell becomes committed to becoming an NK T cell.

Identifier: GO:0002364
Synonyms: natural killer T lymphocyte lineage commitment; natural killer T-cell lineage commitment; natural killer T-lymphocyte lineage commitment; NK T lymphocyte lineage commitment; NK T-cell lineage commitment; NK T-lymphocyte lineage commitment
Parent terms: is a alpha-beta T cell lineage commitment; part of NK T cell differentiation
Aspect: biological process
Evidence codes: IEA electronic annotation; ISO sequence orthology

Genes annotated directly (2):
- Kctd9 (potassium channel tetramerization domain containing 9): acts upstream of or within, ISO
- Tox (thymocyte selection-associated high mobility group box): involved in, IEA; ISO
